Organism: Xenopus tropicalis
Source: Gene Ontology annotations
Aspect: molecular function
Evidence codes: IBA biological aspect of ancestor; IEA electronic annotation

Genes annotated directly (2):
- cbr4 (carbonyl reductase 4): enables, IBA
- hsd17b8 (hydroxysteroid (17-beta) dehydrogenase 8): enables, IBA

Genes annotated directly: enables, IEA (5):
aoc1 aoc2 aoc3 ndufs2 ndufs7

Further genes annotated to more specific terms (5):
sdhd, coq10b, coq10a, mt-nd4, sdhb

GO term: quinone binding
Binding to a quinone, any member of a class of diketones derivable from aromatic compounds by conversion of two CH groups into CO groups with any necessary rearrangement of double bonds.
Identifier: GO:0048038
Parent terms: is a small molecule binding
Child terms with annotated genes: ubiquinone binding (5)
